Phenotype: acquired thermotolerance: normal
Species: Saccharomyces cerevisiae S288C
Database: Saccharomyces Genome Database phenotype annotations
Description: The ability to survive a period of exposure to an acute heat shock after brief pretreatment at a mildly elevated temperature.

Genes whose perturbation gives this phenotype (1):
- SAC1 (phosphatidylinositol-3-phosphatase SAC1): null, classical genetics, heat shock (50°C), pretreatment at 37 deg C for 30 min, followed by heat shock for 15 min PMID:12695846
